Organism: Homo sapiens
Source: Enrichr library Rare Diseases GeneRIF ARCHS4 Predictions
Set type: genes associated with a disease
Resource: https://www.ncbi.nlm.nih.gov/gene/about-generif

Genes (200):
CANT1, SP1, PKN1, INCENP, WDTC1, TRAPPC10, PBX2, POLR2A, ANKRD52, HDLBP, RAB5C, GNB2, ISY1-RAB43, DHX37, RUSF1, SEC16A, ELF4, APH1A, PNPLA6, ACTN4, CMTR1, SLC39A7, CIC, CSNK1G2, GRK2,
FAM120A, ILF3, SURF4, TLN1, PPP1R12C, HTT, UBR4, OGFR, SMARCD2, P4HB, NACC1, ATXN7L3, PCNX3, WDR81, TMEM259, PRKCSH, SLC4A2, TFE3, LRRC59, GAK, SBF1, GATAD2A, MOGS, SRRM2, TRAF7,
ATXN2L, CLASRP, DNM2, PRPF19, FURIN, ZNF592, PTBP1, HIRA, POM121, CPSF7, TBC1D9B, KHSRP, SKI, RAB35, GANAB, KDM2A, SEC61A1, CHD3, CARM1, USP19, KHNYN, NUMA1, TRIM28, EIF4G1, PACSIN2,
MAZ, PRPF8, LENG8, NUCB1, SYMPK, XAB2, TYK2, ZNF598, ZDHHC5, ERF, PRRC2A, VASP, NELFB, TRRAP, KIAA2013, ARHGEF18, FBRS, MAPKAPK2, ANXA11, TRIM25, HDGF, CLUH, IRAK1, RAPGEF1, WDR1,
UBTF, CLCN7, ADAR, CHPF2, ABCC1, NUP210, CAPN15, SRRT, HCFC1, ARAP1, LMNB1, EHBP1L1, MYH9, NOP9, BLTP2, BRD2, FLII, CTDSP1, SUPT6H, U2AF2, NDOR1, SUPT5H, KMT2B, GCN1, CCAR2,
DCAF15, ACTR2, SART1, RAVER1, HDAC7, LDB1, SBNO2, TAOK2, ANAPC2, TAF15, ZC3H7B, SNRNP70, EML3, STAT6, MTA2, PICALM, KLF13, TGFB1, SF1, PPP6R1, ZNF865, IGF2R, PPP1R9B, SRCAP, CNOT3,
EEF2, KLF16, DAZAP1, DLST, UPF1, EIF3B, INPPL1, HNRNPL, DHX38, PHRF1, LRP10, SH3BP1, MGAT1, SLC38A10, ESYT2, FLNA, MCL1, VARS1, HNRNPUL1, KDM5C, SZRD1, GNAI2, INTS1, ARHGEF2, SMG5,
PIEZO1, SDF4, MYO9B, AKT1, STRN4, DIAPH1, TATDN2, GLYR1, SF3A2, SENP3, PLCB3, TBC1D2B, RPS6KA4, BAG6, SCAF1, SEPTIN9, MINK1, CENPB, LMNB2, REXO1, ACIN1, LASP1, CHMP4B, SH3BP5L, MGAT4B

Gene list: Chronic neutrophilic leukemia
